# dystrophin-associated glycoprotein complex

Organism: Homo sapiens
Source: Harmonizome dataset GO Cellular Component Annotations 2015
Set type: cellular component

A multiprotein complex that forms a strong mechanical link between the cytoskeleton and extracellular matrix; typical of, but not confined to, muscle cells. The complex is composed of transmembrane, cytoplasmic, and extracellular proteins, including dystrophin, sarcoglycans, dystroglycan, dystrobrevins, syntrophins, sarcospan, caveolin-3, and NO synthase. (Gene Ontology, GO_0016010)

Genes (16):
MAGEE1, UTRN, SNTB1, SSPN, SGCA, KRT19, DAG1, SGCE, SNTB2, PGM5, KRT8, FKRP, CAV3, SGCB, SGCD, DMD

Link: http://amigo.geneontology.org/amigo/term/GO:0016010
